Kinase: AXL (AXL receptor tyrosine kinase)
Species: Homo sapiens
Database: KEA3, STRING library
Content: functional partners from STRING

Associated proteins (1427):
A1BG-AS1, ABCA1, ABCB1, ABCB5, ABCG1, ABCG2, ABI1, ABI2, ABI3, ABL1, ABL2, ACCS, ACKR3, ACOXL, ACTB, ACTG1, ACTG2, ADAM10, ADAM12, ADAM17, ADAMTS12, ADAMTSL1, ADGRB1, ADORA2B, AFAP1,
AFP, AGRN, AIF1, AJUBA, AKT1, ALB, ALDH1A1, ALDH7A1, ALG1, ALG11, ALG1L1P, ALG1L2, ALG2, ALK, ALOX12, AMH, AMOT, AMOTL2, ANAPC1, ANGPT2, ANGPTL2, ANKHD1, ANKRD1, ANKRD17, ANKRD44,
ANTXR1, ANXA1, ANXA2, ANXA2R, ANXA5, APAF1, APC, APC2, APOE, APP, AR, AREG, ARF1, ARF3, ARF4, ARF5, ARF6, ARID1A, ARID1B, ARID2, ARL1, ARL10, ARL11, ARL13B, ARL14,
ARL15, ARL16, ARL17A, ARL17B, ARL2, ARL3, ARL4A, ARL4C, ARL4D, ARL5A, ARL5B, ARL5C, ARL6, ARL8A, ARL8B, ARL9, ASB2, ASB8, ASGR1, ATAD2B, ATF3, ATG4D, ATM, ATP11C, ATP7A,
ATR, ATXN2, ATXN2L, AURKA, AXIN1, AXIN2, AZI2, B2M, B4GALT1, BACE1, BCAR1, BCL2L1, BCL2L11, BCL3, BDNF, BGN, BICC1, BIRC2, BIRC5, BIRC6, BIRC7, BMF, BMP10, BMP15, BMP2,
BMP3, BMP4, BMP5, BMP6, BMP7, BMP8A, BMP8B, BPTF, BRAF, BRD4, BSG, BTC, BUB1, BUB1B-PAK6, C11orf52, C1GALT1C1, C1QA, C1QB, C1QC, C3, C4B, C4BPA, C4BPB, CABP4, CALD1,
CALR, CALU, CAMK2D, CAMK2G, CAP2, CAPN3, CARD10, CASK, CASKIN2, CASP3, CASP6, CASP8, CAV1, CAVIN1, CAVIN3, CBL, CBLB, CBLC, CCDC6, CCDC80, CCDC97, CCL11, CCL17, CCL18, CCL2,
CCL20, CCL25, CCL3, CCL5, CCL8, CCN1, CCN2, CCNB1, CCND1, CCNE1, CCNE2, CCNG1, CCR2, CCR5, CD109, CD163, CD19, CD207, CD209, CD24, CD247, CD274, CD300A, CD300LF, CD34,
CD4, CD40, CD44, CD46, CD47, CD59, CD63, CD68, CD74, CD80, CD86, CD93, CDC25A, CDC34, CDC42, CDC42EP1, CDCP1, CDH1, CDH11, CDH13, CDH17, CDH2, CDH3, CDH5, CDK1,
CDK2, CDK4, CDK6, CDKN1A, CDKN1B, CDKN2A, CDKN2B, CDKN3, CEBPA, CEP19, CERS1, CFB, CFL1, CFL2, CHEK1, CHEK2, CHKA, CHKB, CIB2, CIB3, CISH, CLDN7, CLEC11A, CLEC3B, CLEC4A,
CLEC4G, CLEC4M, CLEC5A, CLEC7A, CLEC9A, CLIC1, CLIC2, CLIC3, CLIC4, CLIC5, CLIC6, CLIP4, CLK1, CLK2, CLK4, CLU, CNKSR1, CNTN6, COBLL1, COL12A1, COL1A1, COL1A2, COL3A1, COL4A1, COL4A2,
COL5A1, COL6A1, COL6A3, COL8A1, COX5A, CPLANE2, CREB1, CREB5, CRK, CRKL, CRP, CSF1, CSF1R, CSF2, CSNK2B, CTBP1, CTBP2, CTLA4, CTNNB1, CTSB, CTSL, CTTN, CUL5, CX3CL1, CX3CR1,
CXCL1, CXCL10, CXCL12, CXCL14, CXCL16, CXCL5, CXCL8, CXCL9, CXCR2, CXCR4, CYTIP, DAB2, DCBLD2, DCN, DCTD, DDR1, DDR2, DDX41, DERL1, DERL2, DERL3, DGKA, DICER1, DIRAS1, DIRAS2,
DIRAS3, DKK1, DKK3, DLG5, DLL1, DMC1, DNAJC27, DNM1, DNM2, DNMT1, DNTT, DOCK1, DOK1, DOK2, DOK3, DOK4, DOK5, DOK6, DOK7, DSTN, DUSP1, DUSP12, DUSP4, DUSP5, DUSP6,
DVL1, DVL2, DVL3, DYRK1A, DYRK1B, DYRK2, DYRK4, E2F1, E2F3, EAPP, EFEMP1, EFEMP2, EFNA1, EFNA2, EFNA3, EFNA4, EFNA5, EFNB1, EFNB2, EFNB3, EGF, EGFLAM, EGFR, EGR1, EHD2,
EIF2AK3, EIF4EBP1, ELMO1, ELMO2, ELMO3, EMC2, EMC3, EML4, ENAH, ENG, EP300, EPCAM, EPHA1, EPHA10, EPHA2, EPHA3, EPHA4, EPHA6, EPHA7, EPHB2, EPHB4, EPHB6, EPN1, EPN2, EPS15,
EPS15L1, ERAS, ERBB2, ERBB3, ERBB4, EREG, ERLEC1, ERRFI1, ESR1, ESS2, ETNK1, ETNK2, ETS1, ETV1, EYS, EZH2, EZR, F2, F3, FAM174C, FAP, FAT1, FAU, FBLN1, FBLN7,
FBN1, FBXO11, FCER1G, FCGR1A, FCGR1BP, FGF13, FGF2, FGFR1, FGFR2, FGFR3, FGFR4, FGFRL1, FHL2, FKBP10, FKBP11, FKBP14, FKBP15, FKBP1A, FKBP1B, FKBP1C, FKBP2, FKBP3, FKBP4, FKBP5, FKBP6,
FKBP7, FKBP8, FKBP9, FLNC, FLT1, FLT3, FLT4, FMN1, FMNL1, FN1, FOLH1, FOLR1, FOS, FOSB, FOSL1, FOSL2, FOXC1, FOXC2, FOXL1, FOXM1, FOXO1, FOXO3, FOXO4, FOXP3, FRAT1,
FRAT2, FRMD6, FRMPD2, FRS2, FRS3, FSTL1, FURIN, FZD6, FZD7, FZD8, GAB1, GAK, GAPDH, GAS6, GAS7, GATA2, GATA3, GATA4, GATA6, GDF1, GDF10, GDF11, GDF15, GDF2, GDF3,
GDF5, GDF6, GDF7, GDF9, GEM, GGCX, GLI1, GLI2, GNA11, GNAQ, GNG12, GNRH1, GOPC, GP2, GPN2, GPX8, GRAP, GRAP2, GRAPL, GRB2, GRID2IP, GRIP1, GRIP2, GRK1, GTF2A1,
GTF2A1L, GTPBP1, GULP1, GYS1, GYS2, H3-7, HACE1, HAS2, HAVCR1, HAVCR2, HBEGF, HCFC1, HDAC1, HELZ2, HGF, HGS, HIF1A, HIPK3, HIPK4, HLA-DRB1, HMGA2, HMGB1, HNF4A, HOXC5, HRAS,
HS3ST2, HSP90AA1, HSP90AB1, HSP90B1, HSPA1A, HSPA4, HSPBP1, HSPG2, HUNK, ICAM1, ICAM3, IDH1, IER3, IFIH1, IFITM3, IFNA1, IFNAR1, IFNB1, IFNG, IFT122, IGDCC3, IGF1, IGF1R, IGF2, IGFBP1,
IGFBP2, IGFBP3, IGFBP4, IGFBP5, IGFBP6, IGFBP7, IGHV3-11, IGHV3-15, IGHV3-43D, IGHV4-38-2, IGLL5, IKBKG, IL10, IL13, IL15, IL15RA, IL16, IL17A, IL18BP, IL1B, IL1RAPL1, IL2, IL2RG, IL3, IL4,
IL6, IL6R, IL9, ILK, ILKAP, INHA, INHBA, INHBB, INHBC, INHBE, INPP5B, INPP5D, INPP5E, INPP5J, INPP5K, INPPL1, INS, INS-IGF2, INSR, IRF1, IRF2BP2, IRF2BPL, IRF3, IRF5, IRF7,
IRS1, IRS2, IRS4, ISG15, ISLR, ITGA2, ITGA3, ITGA4, ITGA5, ITGA6, ITGAE, ITGAM, ITGAV, ITGAX, ITGB1, ITGB2, ITGB3, ITGB5, ITGBL1, ITPKB, ITPKC, ITSN1, ITSN2, JAG1, JAK1,
JAK2, JARID2, JMJD6, JUN, JUP, KANK2, KCNK12, KCNK13, KCNK15, KCNK3, KCNK9, KDM5A, KDM5B, KDM6A, KDM6B, KDR, KIAA1614, KIF16B, KIF20A, KIF2C, KIF5B, KIFC3, KIRREL1, KISS1, KISS1R,
KIT, KITLG, KLF4, KLF8, KRAS, KRT14, KRT19, KRT5, LAMA3, LAMB1, LAMP1, LATS1, LCK, LDHA, LDLR, LEF1, LEFTY1, LEFTY2, LGALS3, LGR4, LGR5, LGR6, LNX1, LNX2, LONRF2,
LOX, LOXL1, LOXL2, LRGUK, LRIT1, LRIT3, LRP1, LRRC15, LRRC38, LRRK2, LTBP2, LUM, LYN, MAGI2, MAGI3, MAP1B, MAP2K1, MAP2K2, MAP2K4, MAP2K5, MAP2K7, MAP3K15, MAP3K5, MAP3K6, MAPK1,
MAPK11, MAPK12, MAPK13, MAPK14, MAPK15, MAPK3, MAPK4, MAPK6, MAPK7, MAPK8, MBIP, MBL2, MBTPS1, MCL1, MCM7, MDM2, MDM4, MED12, MEGF10, MELK, MET, MFGE8, MIB1, MIB2, MIER1,
MITF, MLANA, MMP1, MMP10, MMP12, MMP13, MMP14, MMP2, MMP3, MMP9, MOB1A, MPDZ, MPP1, MRAP, MRAS, MRC1, MRC2, MRPL16, MSH2, MSLN, MST1, MST1R, MSTN, MTA2, MTOR,
MUC1, MUSK, MX1, MXRA5, MYC, MYCN, MYD88, MYH10, MYH11, MYH3, MYL11, MYL9, MYO10, MYOF, MYSM1, MZF1, NANOG, NANP, NAP1L5, NCAM1, NCAN, NCK1, NCK2, NCKAP1, NEDD4,
NEDD4L, NES, NF1, NF2, NFKB1, NFKB2, NFKBIA, NGF, NGFR, NHERF1, NHERF2, NHERF4, NID1, NIFK, NIM1K, NME8, NNMT, NODAL, NOMO1, NOMO2, NOMO3, NOTCH1, NOTCH2, NOTCH3, NPC1,
NPM1, NR1H2, NR1H3, NR2F1, NR2F2, NR4A1, NR4A3, NRAS, NRG1, NRP1, NT5E, NTF3, NTF4, NTRK1, NTRK2, NTRK3, NUCLEOLIN, NUMB, NUMBL, OCLN, OCRL, OS9, PAG1, PAK1, PAK2,
PAK3, PAK4, PAK5, PARD3, PARD3B, PARD6A, PARD6B, PARD6G, PARP1, PARVA, PASK, PATJ, PBRM1, PCSK9, PCYOX1L, PDCD1, PDCD1LG2, PDGFA, PDGFB, PDGFD, PDGFRA, PDGFRB, PDGFRL, PDLIM1, PDLIM4,
PDLIM5, PDP1, PDP2, PDPK1, PDZD11, PDZD2, PDZD7, PDZK1, PEAR1, PECAM1, PF4, PGF, PGR, PHLDB2, PHLPP2, PI3, PIDD1, PIGA, PIK3CA, PIK3CB, PIK3CG, PIK3R1, PIK3R2, PIK3R3, PIM1,
PIM2, PIM3, PKLR, PKM, PLAT, PLAU, PLAUR, PLCB1, PLCB2, PLCB3, PLCB4, PLCD1, PLCD3, PLCD4, PLCE1, PLCG1, PLCG2, PLCH1, PLCH2, PLCL1, PLCL2, PLCZ1, PLD1, PLD2, PLEC,
PLEKHG1, PLS3, PMEL, POSTN, POTEF, POU5F1, PP2D1, PPARG, PPEF1, PPEF2, PPL, PPM1A, PPM1B, PPM1D, PPM1E, PPM1F, PPM1G, PPM1K, PPM1L, PPM1N, PPP1CA, PPP1CB, PPP1CC, PPP1R12B, PPP2CA,
PPP2CB, PPP2R5A, PPP2R5B, PPP2R5C, PPP2R5D, PPP2R5E, PPP3CA, PPP3CB, PPP3CC, PPP4C, PPP5C, PPP5D1P, PPP6C, PPT1, PPTC7, PRCC, PRDM10, PRKAA1, PRKAA2, PRKDC, PROKR1, PROKR2, PROM1, PROS1, PRRX1,
PSEN1, PSMD10, PSME4, PTCH1, PTEN, PTGS2, PTK2, PTK2B, PTK7, PTPN1, PTPN11, PTPN12, PTPN13, PTPN14, PTPN18, PTPN2, PTPN20, PTPN21, PTPN22, PTPN23, PTPN3, PTPN4, PTPN5, PTPN6, PTPN7,
PTPN9, PTPRA, PTPRB, PTPRC, PTPRD, PTPRE, PTPRF, PTPRG, PTPRH, PTPRJ, PTPRK, PTPRM, PTPRN, PTPRN2, PTPRO, PTPRQ, PTPRR, PTPRS, PTPRT, PTPRU, PTPRZ1, PTX3, PXN, RAB11A, RAB11B,
RAB12, RAB14, RAB25, RAB2A, RAB2B, RAB39A, RAB39B, RAB42, RAB4A, RAB4B, RAB5A, RAB5C, RAB7A, RAB7B, RABGEF1, RABL2A, RABL2B, RAC1, RAC2, RAC3, RAD51, RAD51B, RAD51C, RAD51D, RADIL,
RAF1, RAI14, RALA, RALB, RALGDS, RANBP9, RAP1A, RAP1B, RAP2A, RAP2B, RAP2C, RARRES1, RASD1, RASD2, RASL10A, RASL10B, RASL11A, RASL11B, RASL12, REM1, REM2, RERG, RERGL, RESP18, RET,
RGL4, RGS1, RGS10, RGS11, RGS12, RGS13, RGS14, RGS16, RGS17, RGS18, RGS19, RGS2, RGS20, RGS21, RGS3, RGS4, RGS5, RGS6, RGS7, RGS8, RGS9, RHBDL3, RHEB, RHEBL1, RHO,
RHOA, RHOB, RHOBTB1, RHOBTB2, RHOBTB3, RHOC, RHOD, RHOF, RHOG, RHOH, RHOJ, RHOQ, RHOT1, RHOT2, RHOU, RHOV, RICTOR, RIGI, RIT1, RIT2, RND1, RND2, RND3, RORA, ROS1,
RPL10, RPL10L, RPL30, RPS6, RPS6KB1, RPTOR, RRAD, RRAS, RRAS2, RUNX2, RXFP1, RXFP2, RYK, S100A16, S100A3, SAMD5, SAMSN1, SASH1, SASH3, SAV1, SCARF1, SEC23A, SEC23B, SEC61B, SEL1L,
SELE, SELP, SEMA3A, SERPINE1, SERPINH1, SFN, SFRP1, SFRP4, SFT2D1, SFT2D2, SGK1, SGK3, SH2D1A, SH2D1B, SH2D2A, SH3PXD2A, SH3PXD2B, SHANK1, SHANK2, SHBG, SHC1, SHC2, SHC3, SHC4, SHH,
SIGLEC1, SIL1, SIRPA, SIRT1, SKP1, SLC11A1, SLC11A2, SLC22A7, SLC25A16, SLC2A1, SLC35G2, SLIT2, SLPI, SMAD2, SMAD3, SMAD4, SMAD5, SMAD7, SMAP2, SMG1, SMURF2, SNAI1, SNAI2, SOCS1, SOCS3,
SOCS6, SOCS7, SOS1, SOX10, SOX2, SOX4, SOX9, SP1, SPAG7, SPARC, SPINT1, SPP1, SPRED1, SRC, SRPX, SRPX2, SS18, ST6GALNAC2, STAB1, STAB2, STAT1, STAT2, STAT3, STAT4, STAT5A,
STAT5B, STAT6, STK11, STK40, STUB1, SYDE1, SYNJ1, SYNJ2, SYNJ2BP, TAB1, TAF7, TAF7L, TAMALIN, TBK1, TBKBP1, TBX1, TCF7, TCP11L2, TEAD1, TEAD2, TEAD3, TEAD4, TEK, TERT, TEX13A,
TFPI, TFRC, TGFB1, TGFB1I1, TGFB2, TGFB3, TGFBI, TGM2, THBD, THBS1, THBS2, THY1, TIAM1, TIE1, TIMD4, TIMP1, TIMP2, TIMP3, TINAGL1, TJP1, TLR1, TLR10, TLR2, TLR3, TLR4,
TLR5, TLR6, TLR7, TLR8, TLR9, TM2D3, TMEM119, TMEM176B, TMEM40, TMEM87A, TNC, TNF, TNFRSF10A, TNFRSF10B, TNFRSF10C, TNFRSF11B, TNFRSF13C, TNFRSF1A, TNFRSF1B, TNFRSF4, TNFSF10, TNFSF11, TNFSF13B, TNK1, TNK2,
TNS1, TNS2, TNS3, TNS4, TP53, TP53RK, TP63, TPBG, TPM1, TPM2, TRADD, TRAF3, TRAF6, TRAF7, TRAP1, TREM2, TRIB1, TRIB2, TRIB3, TRIM23, TRRAP, TSC2, TSSK1B, TSSK2, TSSK3,
TSSK4, TSSK6, TTC28, TUBA1A, TULP1, TWIST1, TWIST2, TYR, TYRO3, UACA, UAP1, UAP1L1, UBE2A, UBE2B, UBE2C, UBE2D1, UBE2D2, UBE2D3, UBE2D4, UBE2E1, UBE2E2, UBE2E3, UBE2G1, UBE2G2, UBE2I,
UBE2J1, UBE2K, UBE2L3, UBE2L6, UBE2N, UBE2O, UBE2R2, UBE2S, UBE2T, UBE2U, UBE2W, UBE2Z, UGP2, UMOD, USH1C, USP32, VASN, VASP, VAV1, VAV2, VAV3, VCAM1, VCL, VEGFA, VEGFC,
VGLL3, VGLL4, VIM, VPREB1, VPS35, VTN, VWF, WAS, WASL, WBP2, WDR64, WEE1, WHRN, WNT1, WNT2, WNT3, WNT3A, WNT5A, WNT8B, WT1, WWC1, WWOX, WWP1, WWTR1, XIAP,
XKR8, XRCC3, YAP1, YARS1, YWHAB, YWHAE, YWHAG, YWHAH, YWHAQ, YWHAZ, YY1, ZC3H4, ZC3H6, ZEB1, ZEB2, ZFP1, ZFP36, ZFYVE1, ZFYVE19, ZIC2, ZNF519, ZNF546, ZNF622, ZNF780A, ZNF780B,
ZSCAN1, ZXDA
